Organism: Mus musculus
Source: MSigDB 2026.2.Mm, GO molecular function

Members (27):
Bcl2a1d, Bcl2l1, Birc2, Birc3, Birc5, Birc7, Cd27, Gas6, Naip1, Naip2, Naip5, Naip6, Nol3, Prdx3, Prdx5, Serpinb9, Serpinb9b, Serpinb9c, Serpinb9d, Serpinb9e, Serpinb9f, Serpinb9g, Serpinb9h, Tnfaip8, Tnfsf14,
Vil1, Xiap

Set: GOMF_CYSTEINE_TYPE_ENDOPEPTIDASE_INHIBITOR_ACTIVITY_INVOLVED_IN_APOPTOTIC_PROCESS
cysteine-type endopeptidase inhibitor activity involved in apoptotic process
Exact source: GO:0043027
